Organism: Homo sapiens
Source: Enrichr library Rare Diseases AutoRIF Gene Lists
Set type: genes associated with a disease
Resource: https://amp.pharm.mssm.edu/geneshot/

Genes (18):
ABHD12, AGK, ARC, BCR, CA1, CHKB, CYP2U1, DDHD1, DDHD2, DGKE, OTUD4, PCYT1A, PNPLA6, PTDSS1, RNF216, SERAC1, STUB1, TAFAZZIN

Gene list: Cerebellar ataxia and hypogonadotropic hypogonadism
